# positive regulation of renin secretion into blood stream

Organism: Homo sapiens
Source: Gene Ontology annotations
Aspect: biological process
Evidence codes: IEA electronic annotation; ISS sequence or structural similarity

Any process that activates or increases the frequency, rate or extent of renin secretion into blood stream.

Genes annotated directly (2):
- F2RL1 (F2R like trypsin receptor 1): involved in, ISS; IEA
- OR51E2 (olfactory receptor family 51 subfamily E member 2): involved in, ISS; IEA

Identifier: GO:1900135
Synonyms: positive regulation of renin release into blood stream; up regulation of renin release into blood stream; up regulation of renin secretion into blood stream; up-regulation of renin release into blood stream; up-regulation of renin secretion into blood stream; upregulation of renin release into blood stream
Parent terms: is a positive regulation of protein secretion; is a regulation of renin secretion into blood stream
Regulates: positively regulates renin secretion into blood stream
